Organism: Homo sapiens
Source: miEAA, NPInter mature

microRNAs (133):
- hsa-miR-1-3p
- hsa-miR-101-3p
- hsa-miR-103a-2-5p
- hsa-miR-10b-3p
- hsa-miR-1178-3p
- hsa-miR-1179
- hsa-miR-1184
- hsa-miR-1205
- hsa-miR-1206
- hsa-miR-1224-3p
- hsa-miR-1243
- hsa-miR-1244
- hsa-miR-125a-3p
- hsa-miR-127-3p
- hsa-miR-1272
- hsa-miR-1278
- hsa-miR-1279
- hsa-miR-1284
- hsa-miR-1297
- hsa-miR-1301-3p
- hsa-miR-1305
- hsa-miR-130a-3p
- hsa-miR-130b-3p
- hsa-miR-1322
- hsa-miR-1323
- hsa-miR-1324
- hsa-miR-136-3p
- hsa-miR-153-3p
- hsa-miR-155-3p
- hsa-miR-17-3p
- hsa-miR-181a-3p
- hsa-miR-181b-5p
- hsa-miR-181c-3p
- hsa-miR-181d-5p
- hsa-miR-186-3p
- hsa-miR-199a-3p
- hsa-miR-199b-3p
- hsa-miR-206
- hsa-miR-2115-3p
- hsa-miR-217-5p
- hsa-miR-219a-1-3p
- hsa-miR-222-3p
- hsa-miR-224-3p
- hsa-miR-26a-2-3p
- hsa-miR-26b-3p
- hsa-miR-28-3p
- hsa-miR-301a-3p
- hsa-miR-301b-3p
- hsa-miR-3074-3p
- hsa-miR-30a-3p
- hsa-miR-30b-3p
- hsa-miR-30c-1-3p
- hsa-miR-30d-3p
- hsa-miR-30e-3p
- hsa-miR-3120-3p
- hsa-miR-3129-5p
- hsa-miR-3144-3p
- hsa-miR-3145-3p
- hsa-miR-3148
- hsa-miR-3154
- hsa-miR-3166
- hsa-miR-3171
- hsa-miR-3188
- hsa-miR-323a-3p
- hsa-miR-33a-3p
- hsa-miR-340-3p
- hsa-miR-361-3p
- hsa-miR-3666
- hsa-miR-369-3p
- hsa-miR-371a-3p
- hsa-miR-373-3p
- hsa-miR-374b-3p
- hsa-miR-376a-5p
- hsa-miR-376c-3p
- hsa-miR-382-5p
- hsa-miR-409-3p
- hsa-miR-4261
- hsa-miR-4262
- hsa-miR-4272
- hsa-miR-4289
- hsa-miR-4295
- hsa-miR-4307
- hsa-miR-4310
- hsa-miR-4320
- hsa-miR-4465
- hsa-miR-452-3p
- hsa-miR-454-3p
- hsa-miR-455-3p
- hsa-miR-466
- hsa-miR-485-3p
- hsa-miR-500a-3p
- hsa-miR-509-3-5p
- hsa-miR-509-3p
- hsa-miR-510-5p
- hsa-miR-511-5p
- hsa-miR-518a-3p
- hsa-miR-527
- hsa-miR-548a-3p
- hsa-miR-548a-5p
- hsa-miR-548b-3p
- hsa-miR-548c-3p
- hsa-miR-548d-3p
- hsa-miR-548e-3p
- hsa-miR-548f-3p
- hsa-miR-548g-3p
- hsa-miR-548h-5p
- hsa-miR-548i
- hsa-miR-548j-5p
- hsa-miR-548l
- hsa-miR-548n
- hsa-miR-548o-3p
- hsa-miR-548u
- hsa-miR-548w
- hsa-miR-554
- hsa-miR-556-3p
- hsa-miR-557
- hsa-miR-559
- hsa-miR-569
- hsa-miR-613
- hsa-miR-617
- hsa-miR-625-3p
- hsa-miR-634
- hsa-miR-642a-5p
- hsa-miR-664a-3p
- hsa-miR-7-2-3p
- hsa-miR-708-3p
- hsa-miR-770-5p
- hsa-miR-877-3p
- hsa-miR-888-3p
- hsa-miR-9-3p
- hsa-miR-92a-1-5p
- hsa-miR-936
- hsa-miR-942-5p

microRNA set: G3BP2
